Pasteurella multocida infection
Homo sapiens, Enrichr library Rare Diseases AutoRIF ARCHS4 Predictions

Set type: genes associated with a disease
Resource: https://amp.pharm.mssm.edu/geneshot/

Genes (200):
ACSL1 ADA2 ADAM8 ADGRE2 ADGRE5 ADORA2A ALOX5 AMPD3 ANXA11 AOAH AP5B1 APOBR AQP9 ARAP1 ARHGAP27 ARHGAP30 ARRB2 BCL3 C1QA C1QC C3AR1 C5AR1 CAPG CCR1 CCR5
CCRL2 CD14 CD163 CD274 CD300LB CD4 CD53 CD68 CEBPB CHST11 CHST15 CLEC4E CMKLR1 CREG1 CSF1R CSF2RB CTSB CTSS CTSZ CYBA CYBB CYTH1 CYTH4 DHX58 DOK3
EFHD2 EHBP1L1 EHD1 ELF4 ELL EMILIN2 FCER1G FCGRT FERMT3 FGR FMNL1 FTL GBP2 GLIPR2 GMIP GNAI2 GPR84 GPSM3 GRN HCK HCLS1 HELZ2 HK3 HLA-A HLA-B
HLA-E ICAM1 IFI30 IFNGR2 IL10RA IL17RA IL6R IRF1 IRF5 ITGAX LACTB LAMP1 LAP3 LAPTM5 LCP1 LCP2 LGALS9 LILRA6 LILRB1 LILRB2 LILRB3 LILRB4 LITAF LRP10 LRRC25
LSP1 LYN MAN2B1 MAPKAPK2 MGAT1 MOB3C MPEG1 MX2 MYO1F MYO1G MYO9B N4BP1 NADK NCF1 NCF1B NCF1C NCF2 NCF4 NCKAP1L NFAM1 NFKB1 NFKB2 NFKBIE NINJ1 NOD2
NPL OAS1 OGFR OSCAR PARP10 PARP12 PFKFB3 PIK3AP1 PIK3R5 PILRA PLAUR PLCB2 PLEKHO1 PLEKHO2 PPM1M PPP1R18 PRKCD PSAP PTAFR PTPN6 RAB7B RASSF5 RELB RHOG RIN3
RNF149 RNF19B RPS6KA1 SBNO2 SECTM1 SH3BP1 SIGLEC1 SIGLEC9 SIRPA SLC15A3 SLC43A2 SLC7A7 SMAP2 SPI1 SQOR STAB1 STAT6 STK40 STX11 STXBP2 SUSD6 TAP1 TBXAS1 TCIRG1 TGFB1
THEMIS2 TICAM1 TLR2 TLR4 TLR8 TMBIM1 TMEM127 TNFAIP2 TNFRSF14 TNFRSF1A TNFRSF1B TNIP1 TOM1 TPP1 TRAF1 TRIM25 TYMP TYROBP UNC93B1 VASP VAV1 VSIR WAS WIPF1 ZC3H12A
